# split hand-foot malformation

Organism: Xenopus tropicalis
Source: Alliance of Genome Resources disease annotations
Evidence codes: IEA electronic annotation

A bone development disease characterized by malformation of the central rays of the autopod and presenting with syndactyly, median clefts of the hands and feet, and aplasia and/or hypoplasia of the phalanges, metacarpals, and metatarsals. Some patients also have mental retardation, ectodermal and craniofacial findings, and orofacial clefting.

Associated genes (1):
- map3k20 (mitogen-activated protein kinase kinase kinase 20): implicated via orthology, IEA based on Map3k20 (Mmu)

Further genes annotated to more specific terms (4):
tp63, wnt10b, dlx5, dlx4

Identifier: DOID:0090020
Synonyms: lobster-claw deformity; split hand/foot malformation; split-hand deformity; split hand foot deformity
Parent terms: is a bone development disease; is a Congenital Limb Deformities
Child terms with annotated genes: split hand-foot malformation 1 (2); split hand-foot malformation 4 (1); split hand-foot malformation 1 with sensorineural hearing loss (1); split hand-foot malformation 6 (1)
